# membrane protein intracellular domain proteolysis

Organism: Caenorhabditis elegans
Source: Gene Ontology annotations
Aspect: biological process
Evidence codes: IBA biological aspect of ancestor; IDA direct assay

The proteolytic cleavage of a transmembrane protein leading to the release of an intracellular domain.

Genes annotated directly (2):
- tra-3 (Calpain-5): involved in, IDA PMID:10783162
- Y56A3A.2 (Membrane-bound transcription factor site-2 protease): involved in, IBA

Identifier: GO:0031293
Parent terms: is a membrane protein proteolysis
